microRNA set: MAOA
Species: Homo sapiens
Database: miEAA, miRTarBase mature

microRNAs (5):
- hsa-miR-205-5p
- hsa-miR-22-3p
- hsa-miR-5000-5p
- hsa-miR-500a-5p
- hsa-miR-513b-5p
